Organism: Rattus norvegicus
Source: Rat Genome Database disease ontology annotations
Evidence codes: ISO sequence orthology; ISS sequence or structural similarity

Genes annotated directly (1):
- Serpina6 (serpin family A member 6): ISO from CTD; ISO from OMIM; ISO from ClinVar PMID:10634411; 1 more

Disease: corticosteroid-binding globulin deficiency
An adrenal gland disease characterized by decreased levels of serum corticosteroid-binding globulin and cortisol, and in some cases hypo- or hypertension, and muscle fatigue that has material basis in heterozygous or homozygous mutation in the SERPINA6 gene on chromosome 14q32.
Identifier: DOID:0090030
Synonyms: CBG deficiency; Transcortin Deficiency
Parent terms: is a monogenic disease; is a Fatigue; is a adrenal gland disease
